Distal Renal Tubular Acidosis 2 with Progressive Nerve Deafness
Homo sapiens, Rat Genome Database disease ontology annotations

Identifier: DOID:9000683
Synonyms: ATP6V1B1-related condition; ATP6V1B1-RELATED DISORDERS; distal renal tubular acidosis with progressive deafness; distal renal tubular acidosis with progressive nerve deafness; distal renal tubular acidosis with progressive sensorineural hearing loss; DRTA2
Parent terms: is a sensorineural hearing loss; is a Distal Renal Tubular Acidosis
Evidence codes: EXP inferred from experiment; IAGP association of genotype and phenotype

Genes annotated directly (1):
- ATP6V1B1 (ATPase H+ transporting V1 subunit B1): EXP from CTD; IAGP from ClinVar; IAGP from OMIM; 15 more
